Disease: Diamond-Blackfan anemia 20
Species: Caenorhabditis elegans
Database: Alliance of Genome Resources disease annotations
Description: A Diamond-Blackfan anemia that has material basis in heterozygous mutation in the RPS15A gene on chromosome 16p12.3.
Identifier: DOID:0111891
Synonyms: DBA20; RPS15A-related Diamond-Blackfan anemia
Parent terms: is a autosomal dominant disease; is a Diamond-Blackfan anemia
Evidence codes: IEA electronic annotation

Associated genes (1):
- rps-15A (Ribosomal Protein, Small subunit): implicated via orthology, IEA based on RPS15A (Hsa)
